Organism: Homo sapiens
Source: Harmonizome dataset Sanger Dependency Map Cancer Cell Line Proteomics
Set type: cell line
Association: gene-cell line associations by differential expression of genes across cell lines
Measurement: protein expression by mass spectrometry

Higher abundance (99):
EHHADH, IRF5, SLAIN2, PXDN, MCC, SKP2, ATG9A, GSDMD, AAK1, PSMC3IP, ANAPC7, TTC9C, ZAP70, NUFIP2, RABGAP1, TOMM40, ZNF385D, PLA2G4A, GRWD1, RCOR3, DHX40, MAOA, LOC102724978, ENG, ASXL2,
LOC105377500, ADGB, GPC4, ELAVL1, MAP1S, ZNF609, AARS2, TMEM132C, MRPL53, COMMD4, TIMM44, HSPG2, PRDM10, ALX1, ROBO1, CLPP, GK, C19orf53, CDCA2, NDUFS8, PI4K2A, NAAA, YME1L1, SGTB, PTDSS2,
UQCRH, HSP90AA2P, ALYREF, EMID1, OSBPL6, PIP4K2B, L1RE1, CBLB, SPTY2D1, BET1L, RAB33B, KHDRBS3, MUC5AC, MAPK8IP3, APP, HIP1, BAIAP2, ANKRD30B, IDI1, AP2A2, KIF20A, RPS19P3, PNMA1, PKP3, MRPL34,
HNRNPDL, VGF, IGF2R, HDAC2, HNRNPM, NCOR1, NHSL1, MPPE1, RIC8A, AAMDC, TSC22D3, ZDHHC5, CYC1, CCDC50, CHGA, PURA, CWC15, SEC61A1, HNRNPA1, TMEM98, MADD, HNRNPH2, TIMM8B, ZBTB10

Lower abundance (98):
ABCB7 ACTL9 ADK AK4 ALK APOA1 APOBR ATF2 AXL BASP1 BCAP29 BCAR3 BCAT1 BCL2L1 CAVIN2 CD47 CDC42EP4 COG2 COG8 CRELD2 CST3 CTPS2 DPP9 ELOF1 ERC2
GMPPA GPD2 GPR107 GRPEL2 GSE1 GTF2H5 HLA-E HSD17B11 IAH1 IFT20 INA ISOC1 KRT17 KTI12 L2HGDH LAMA4 LGALS3 LIMD1 LMTK2 MAP4K4 MARCKSL1 MAZ MED8 MGAT2 MIER1
MSL1 MTFR2 MTOR MYOF NAF1 NFYB OSBPL11 PAK1 PDE4DIP PDIA5 PDK3 PLEKHM1 PLPP6 PLS1 PSMB9 PTGES PTPN13 PYGL RPUSD2 SDHAF2 SETD1A SLC20A1 SLC29A2 SMC5 SP1
SP3 SPIRE1 SPR SPTA1 SSX8P STAT5B STXBP2 SUPT7L TAF12 TANK TARBP2 TCAF1 TECPR1 TERF2 TJP3 TKTL2 TMX4 TRPM4 UBFD1 UCHL3 WLS ZFP36L1 ZNF592

Gene list: PFSK-1
cell line derived from Other Solid Cancers Tumour (Cell Model Passports, SIDM01132)
Link: https://cellmodelpassports.sanger.ac.uk/passports/SIDM01132
